Organism: Homo sapiens
Source: Harmonizome dataset COSMIC Cell Line Gene Mutation Profiles (part 2 of 2)
Set type: cell line
Association: gene-cell line associations by mutation of gene in cell line
Measurement: gene mutation by data aggregation

Genes, continued:
ANKRD29 CPA5 VPS8 ZC3H3 ZNF189 PLRG1 FARP1 CACNA1S FLVCR2 DDX53 DECR2 COG4 CDC25A MCRIP2 CHD1 ABCG5 MAP3K4 REV3L AVIL DYNC1H1 PRSS12 BLMH USP21 CYP2J2 COL4A3
BSN TNFRSF11A MCC PPP1R16B SMCR8 ZFAND4 UEVLD STK10 AHNAK2 RIC1 CHKA TMEM91 SEPTIN12 APBB2 ZNF124 TAF7L PGK2 MSANTD4 SON RINT1 RCSD1 ARHGAP32 BPIFC SS18 ARHGEF37
ABTB2 MAOA TUBB8 GABRA2 TSPO2 TNRC6A ZNF366 ABCB5 SUN1 SLF2 NUDT19 PREPL ZNF536 CWC27 CASP10 ZBTB43 LRRC8E ACSS2 ARHGEF7 CEP164 EXOC1 HYCC2 ARHGAP24 PKD2L1 KRT75
C8B SUPT16H UNC5C ZNF525 HSPA1L PDE4DIP PHF3 POLR2K TPH2 INS-IGF2 HSPA8 OR52N4 RAD54B NFYA NCAPG2 EID2B SMAP2 NRCAM EPHA6 AKAP11 TMEM132E LACTB RRAGD ADAMTS18 BCL11A
LGI3 CELSR2 HDHD3 CENPF LIPC CCDC180 MTHFR UFL1 MBD6 CPNE7 B3GNT8 ETF1 SLC1A3 GOLGA4 ATP2B2 CPEB3 NUFIP1 TCP1 OR1L3 PRKN SLFN13 CABP4 PAQR6 IRS2 TAGLN3
SYVN1 SULT1A4 TDRD9 MYBPC3 MAN1C1 WIPI2 FRMD5 ZNF598 SLC11A2 TPO SLC26A11 GPR108 GRID2 ZNF48 TP53BP2 SLC20A1 APOE CSNK1E NFS1 NMT2 ACHE TCF20 GSDME PPWD1 NSUN6
SLC7A3 FXYD5 PANX1 OTOF ICOSLG OAF HLA-F CREB5 FGFR1 GPR65 CD163 CDC45 ATAD2B PTPN4 ISX GABRR1 SLC49A3 RFX4 KLC4 ZNF526 CDH17 STXBP1 ACP5 ACACA SLC24A1
SLC27A5 TMC7 NEK2 GLS2 CDC37 OTOP2 CDK1 PARP11 SNCB BTBD7 ZNF576 GIP GTF2I CYP11B2 LAMA3 LCORL SLC17A1 SPIN1 NFIB CEP162 FKBP3 RET CCDC74A GPC6 SERPINA11
IQCC PRKCE EGR2 ARNT2 HHIPL2 ZNF516 LARP7 FUCA1 RAET1G PDLIM5 ASNS ZSCAN5C ERF CNOT1 NDEL1 HNRNPUL1 CSNK1D INSC TAL2 CEP76 BAZ2B ARHGEF4 ARHGAP12 BTN2A1 CCDC149
ADAMTS14 RAB34 RTEL1 TRANK1 SPAG5 RBL1 RAB40A NMRAL1 MROH7 LILRA2 OR5I1 MSTO1 LAX1 C3 SLBP SENP8 DGCR6L SGSH CEP170 CCNB3 NSUN5P2 ZNF367 ATM OXSM MOB3B
IFT172 TRIM62 GRIA3 PLXDC1 PI3 ATP1A3 ZNF615 ROBO2 KLK3 MS4A10 CD38 KIF5B ASTN2 ENGASE EBF1 TRPC7 CENPE GALNT15 IFIT1B LIN54 NEFM UBE3B AMPH GZMH SNRPD3
NFIA TAOK1 IFT74 SPSB3 PRDM7 MARK3 USP15 SOX14 MMP12 IL36R WIPF1 ESD FSCB MELK FAM3B CHD7 ZNF662 NUTM2G TRHR CEP290 GAP43 WDR19 SLC8A2 DPY19L3 RDH11
SARS2 B9D2 HIF3A BDKRB2 POU2F1 USO1 RSPH10B DNM1 CERKL RGS17 BMP10 MYO19 TDP1 KRTAP9-2 SLC23A2 CHL1 FOXG1 OR6C75 SEC22C PIH1D2 BROX BEST1 SEZ6L2 UMODL1 R3HDM2
MDFI HERC2 MYLK2 GNPAT PGR HSD17B13 F2 TMEM86A CTR9 SERPINA1 BMP1 GIT2 BTBD9 DOK7 ALDOA AGAP1 OR6Y1 KRT6A POLH NR5A2 TMEM9 CXADR ELOVL6 HPS4 CUL9
PCDHB6 LARP4B CDH10 EIF4B PEDS1-UBE2V1 PTCH1 CACNA1I NAALAD2 TICAM1 ZCWPW1 PTPRJ ATP6V1A KLHL14 PCDHGA4 CIMIP2A TENM1 STRA6 SULF1 POLA2 RPRD2 TUBG1 DNTT TRIP10 ANKEF1 BEND6
CDYL CNOT12 ST6GAL2 PLAAT1 ULK1 FLT1 ZNF84 TRIM4 PCDHGA6 KLB RABEP1 FAR1 ZMAT4 PPP3CB GORASP1 ACTR1A SVEP1 LONRF3 TTLL13 UGT3A2 TRAF7 ZNF80 MDM4 CYLD THNSL1
GOLM2 NAP1L2 NPAS3 FOXK2 SCARB1 MRPL9 SPATA16 ZNF496 ABHD16A PRKDC OR4C15 DNASE2 ZNF766 TIAM2 ARCN1 IMPG2 CD7 CXXC1 TM7SF3 SLC27A2 STYXL1 CCDC191 SERPINA5 OSR2 PCDHB10
NLGN4X KMT2C FBXO8 SLC12A4 SCN2A GALNT6 P3H1 PLXNA1 EXTL3 DBNL FN1 DAG1 TPTE SERINC2 MYCBPAP PLXND1 APOB TMUB2 OR2AE1 NOL8 TNRC18 CYP19A1 CFAP65 KLHL34 DNAH9
TSC2 DDX31 GON4L PCDHB3 CRAT ADGRL2 OSBPL11 LINGO2 NOX5 PIP5K1B RUBCNL CBL CCDC61 MAST4 DNAJB9 FBXL7 GNMT GNAS IKZF3 AHCY SYT17 RPN1 ACE CFHR5 LIMA1
B3GNT2 QARS MID1 SLC43A1 RSPRY1 OGA ANKRD30B GMPPA CCDC106 HSD17B14 NME2P1 PRAMEF2 ZNF217 USP47 CEP104 MYO1A ZNF788P SPTA1 PKD1L3 APOBEC3G ERGIC1 SLC4A10 C1GALT1C1 POU5F1B DLGAP2
NUAK1 TAS1R2 EGFL6 MBD3 FAHD2B TMPO TAS2R8 SLC1A1 CLEC18C COL4A2 PRCP MRGPRD PTPN2 ITGB7 OAT ZNF208 ALOX15B ZNF468 RHOT1 KCNJ11 TMEM63A IFT57 OR1Q1 FRYL TSSK2
CA14 FBXO17 CALHM2 CTNNA1 CASR MLLT1 TRIM9 TENM4 AGO4 GSTM4 SLC12A1 CSTF2T DDX60L PDHB AXDND1 ADGRA2 GABARAPL3 TP53INP1 SLC7A6OS ALCAM CD2AP PIPOX PLSCR4 CDKAL1 SNX33
ENAM TOM1L1 APBB1 ALS2 ODAD2 MAMDC2 SEPTIN14 ZNF485 ZNF407 MST1R SDK1 CD6 PATZ1 KDM3B RAB28 NSUN2 FTSJ3 IRF2BPL STARD5 ABCB11 ZNF512 PRR5L FLII ZFHX4 SI
PLXNC1 VLDLR ZNF268 MPZL1 SLC19A3 ZNF560 PTPDC1 CYTH2 ZNF805 HDAC5 ZSCAN21 ISY1 ANKZF1 GSPT1 PRR5-ARHGAP8 MICALL2 HERC4 GAS2L3 NUP42 OR2D2 CREG1 FMNL2 KRTAP13-2 GPBP1L1 FRMPD1
PLA2G4E OR4C16 RFX7 NLRC5 NCAPD3 ZNF614 GTF3C1 MAP3K21 LRP1B CBR4 MAN1A2 PCDHGA2 CTLA4 MCAT TTC7B SLC6A16 OR8B3 ABCC2 EFL1 ZNF676 RFX5 ZC3H6 LCMT2 CYB5R2 CTPS2
KDM4A RPS6KB2 MYT1L LCN1 H2AC25 ACD OCEL1 ZNF324 KHSRP DYM CAVIN4 FBN2 FAM135B GPT FLCN VAV2 NDUFS1 HORMAD1 CEP250 H2BC21 GABRA4 NPY5R RNF157 ADGRL1 KRI1
KHNYN LRRC4C BMS1 KIF24 FAM3D CHRM5 IGF2BP1 CDH2 SF3B1 COQ8B ITGB4 FCGR2A CNTNAP5 MPDZ PPP6R1 TBC1D2 CRELD2 SLC61A1 CKAP2 STYXL2 BLNK HS2ST1 RUSC1 BRD3 SEMA4C
PDE7B USP43 OR13G1 ZDHHC14 HMBS UGP2 MIB1 SPATA31D4 MBP SHROOM2 TRIM48 LPCAT4 ABCA6 DBH PIP5K1A SLTM SUN5 SERPINB11 MFHAS1 ADCY7 KNL1 FER PTPRR SLC25A16 GATAD2B
FDXACB1 GEM CCDC116 STAMBP H6PD UBR4 SPTBN2 TBC1D9B ADAMTS3 CTNND1 BEND3 SLC2A1 AMBN AOC2 AGBL1 OTUD7B KCNV2 CHAC2 SIN3A CACNA2D3 DNAJC5G EFCAB11 CIAO3 CCDC70 MAP10
MGAT5 BAZ1B WARS1 LILRA1 UBAP2L RELCH KANK2 LRGUK HAP1 DLK1 MYLK4 GHITM CCDC38 FSIP2 DLGAP5 GATD1 NCKAP1L PEX5 PFDN4 PINX1 UROC1 KRT33B ASPNAT DNER MOGS
AP2A1 NTS SLC29A3 ASIC4 ENPP2 MSTN CAMKK2 STON2 JADE1 ELOB SCFD1 TTLL10 SAR1A LRRC55 AKR1A1 VPS26B ZNF180 ZNF608 OR5H15 FILIP1 CPZ PIEZO1 ST8SIA1 DEK ZC3H18
NCDN INPP5D ERICH6 EPN3 TXNDC5 MYCBP2 MBD1 KCNJ6 MYO5B SLC34A2 LOXL3 FRMD3 ITPRIP EIF4A3 CDH9 TYR BCL9L RBM27 OR4C3 SLC33A1 OPTC BRWD1 CMPK2 AASDH KCNT1
UBE4A LILRB1 CRISPLD2 PKD1L2 PARP2 FHDC1 ST3GAL4 ARID1B BANF1 TGFB3 RHBDD2 ZNF215 CACNA2D4 PUS3 HNMT GALK2 ACAP1 MIER1 FNDC3A HCRTR2 ZNF875 CCDC39 DLX3 RMND1 GALT
AP2M1 FRAS1 ZNF202 NRIP1 MFAP3 TECPR2 MYH4 GNAT2 RFPL4A KLRK1 FOXO3 NEK5 KCNIP1 CEP112 LDB3 SERPINB13 KIF16B LIPJ OR51D1 SEMA3E ZNF841 SLC4A9 SMAD1 ADAM12 ABCC9
TBX3 VSIG1 ZSWIM8 TP53TG5 DNAI2 POLD2 OR2AT4 CWF19L1 CCDC142 ZFP64 DEFB110 CDAN1 PCDH7 ANKRD20A4P OR6K6 TBC1D2B KIR2DL3 STK32A ARHGEF17 PCSK5 ADH6 MROH1 PLCG2 ARID2 CENPB
TNIK VPS16 EFHB CIC OPHN1 GALNT7 COL22A1 SCAF1 NADK2 UBQLN4 RNASE11 PRKG1 PLEKHG5 MYD88 FREM1 PRPF39 SRRM1 SPHKAP MIER2 GIMAP7 XPO5 DAXX BCL9 LTK RPAP2
NAT10 SYT13 KCNA5 UBE2O FHIP2A PADI3 CELF2 ZNF586 MUC3A GLT8D2 PPP1R14B CEP44 SPATA20 FASTKD4 OR5K2 ZDHHC8 CYP27B1 MBD2 GPR107 SGSM2 ANKFN1 DENND4A ZNF286A MED12 BRD4
IKBIP EXTL1 CARMIL3 MAGEB5 COLGALT2 FGFR4 PI4K2A SUMO1 FMR1NB TOP1 ISLR2 SNUPN TNFSF12 SOCS2 PURG PRSS1 UTS2 NSFL1C SOX21 CNMD ALB MED24 CELF1 MBD5 BEST3
USPL1 GLP2R SERPINA6 CSPG4 NHS EXOSC10 ERV3-1 FOXP1 LIPH PAFAH1B3 DCC PRR14L PRKD3 RNF14 GUCY1A1 VPS13D ARHGAP1 F13A1 ZFP36 PTPRD CYTH4 SYTL5 ZC3H12B SAMD4A SIPA1L3
ZNF585B SCGB1D1 FOXA3 TUT4 SGCD EXD1 CRISP1 OSBP ARL5A STRN PRRG1 ZDBF2 NPAS4 DRC8 NSUN5 NLRP13 FLT3 HCAR3 TMEM202 NUCB1 ZFP62 CREB3L3 GNAI1 MID2 XPOT
DCUN1D2 GPR162 TANC2 PLK2 KIAA0586 TOX PCDHA2 PICK1 NUP210 CERS5 RASA2 IFI16 CIZ1 ACSS1 BRWD3 NDUFV1 NDUFA9 STRIP1 MTMR11 MAPKAP1 KRAS FCRL4 ZNF267 CREB3L1 HOXD3
PARVG PRDM16 DHRS7B GRAMD4 LDHAL6A SLC39A2 SAMD9L STXBP5 VSX1 FBXO34 AMY2B CD28 PCSK6 NANOS3 CERT1 ZNF850 CEMIP2 SEC24B PRKCD MAPKBP1 ZNF394 ANKRD30A FGF21 ABHD15 NOTCH1
GTF2B ZNF341 WNT2B TRAF6 POU4F3 LRRC2 SYT2 KRT74 TRIM6 CARS2 NAB1 PDE10A IBSP ANGPTL1 UTP18 MYO1G RPL22 ARHGEF12 PTPN13 RECQL PDCD5 SPATA31D1 SERTAD4 TMEM63C ALPK3
COG8 CGN DNAJC22 XRCC1 YLPM1 CNNM2 TAX1BP1 FOXK1 SPOCD1 DNAH7 PIK3R2 KIF14 HJURP BBS2 E2F7 USP35 KMT2A PPAT L3MBTL1 TACC2 AIFM2 OR4C12 FANCI NRSN1 MMP16
METTL21C NDST1 STAR LRRN1 MEPCE JMJD1C C1QTNF3 ZNF737 GARRE1 HDGFL3 GPRC6A XAF1 TSPAN2 TBX6 CCNA1 PGAP3 MRPL2 YTHDF1 ZNF683 WDR1 CAPRIN2 HLA-DQA1 STIM2 FST SLC25A45
HSPG2 TIGIT SLC30A8 TRRAP ADAM33 ZNF479 STK32B GPX3 CLIC4 OR11H6 ANXA7 ZFAT MTOR TIGD2 CLTC NEU2 DDX39B TCP11L1 ERCC6 KAT6A SLC39A7 DYNLT2 VRK3 SRSF3 ZNF670
OR52R1 GCC1 MCCC1 MUC16 MIS18BP1 ZKSCAN1 DENND4C UNC5CL TRPM1 TNIP3 CEMIP TRPM5 CDC25C GPR75 PRICKLE1 KCTD13 ADHFE1 TRAPPC13 SNRPA ZNF793 ZC3H14 SLC35G1 RPUSD4 ZBTB2 IGSF11
PARVB PILRA NDUFA6 IRGQ VPS4B MPST GLRA1 CNTD1 ZNF600 PDE6C TRPV4 ARHGAP18 PDLIM1 KSR2 NAA15 ZNF530 ZNF808 MRPL20 LEMD2 NXNL2 EHMT2 NCLN RGS3 SURF1 AKAP9
ZNF396 RAD17 RARS1 SYT9 PPRC1 PCDHG@ TWF1 LCLAT1 SFMBT2 EIF4G2 GRM1 TNFSF10 PRKD1 IZUMO2 SPIRE1 ZCCHC7 LMNA CLCA1 DGKA LIN7A TMED8 EIF4A1 GAREM2 PRKAR1A TRIM32
CCDC13 FSIP1 SCAF8 VARS2 DCAF8L1 SNTG1 CST5 TBC1D12 VWA5B1 C1S ADD3 SLC60A1 METTL4 COL27A1 COL5A2 PBRM1 SH3RF2 SFXN3 KPNB1 ORC2 CREG2 ITGA10 TIA1 DZIP1L OR13C4
OR9A2 FAM227A TKFC CCNB1 SLC12A9 MYO5A SYNGAP1 CRTC2 HBA1 NSUN3 SLC25A23 DNAJC15 BRCA2 SNAP25 CTU2 RXFP3 KCNA1 KIAA1671 APPBP2 SYT6 EEF1DP1 LRRC34 VSTM2A RSF1 WDR91
DNM3 TRAPPC8 ICAM5 PGM1 DENND3 STYK1 NLRP14 HGFAC OLFML2A NEURL4 HACE1 TPK1 EPG5 MACROD1 AP3B2 TOPORS BARX2 EHMT1 ESYT3 ZNF419 KAT6B DOCK2 CD300LF ITGB2 STN1
ETV1 HIPK2 MUC17 CPNE8 BFSP2 EBPL SLC25A1 SIK3 UBAP2 SLC47A1 SPINT3 OR52K1 ATP1A1 ZNF609 POT1 BDP1 CTBP1 TDRD1 NCOA6 ASL MAPRE1 ARFGAP3 CPAMD8 RAPGEF3 GALNT10
SPRY2 INTS4 MTMR4 STX1A CNTNAP3 HSH2D CER1 NPR2 RCOR1 JAK2 ERGIC2 ITIH5 CLPTM1L NRXN3 MUC1 MGAM DDI2 SLC45A3 ZNF74 TPRN SP2 SLC6A11 MUC6 UVRAG HERC5
ZYG11A SPATA24 DGKH CYP1A2 ZNF667 GPR37 RIN3 PAN2 SIRT1 TEP1 POLQ POC1B CCDC146 MLC1 BRAP PTK6 ARAP2 SCN7A GIPC3 ROCK2 CCM2 TAS2R16 DNAAF11 OR7D2 PMS2P1
PPEF2 USP31 ADAMTS4 MAGI1 ITGAM BID NOL9 MYH9 USP34 FUT3 USP9Y LUZP4 EPB41L4B ATP5MC1 TMEM144 TINAG CCDC136 FTH1P19 DLC1 ZNF488 ROCK1 ACOX1 PPIP5K2 HINFP ABL2
FANCM GNPTG CLYBL OVGP1 CLVS2 MAP4K4 KRTAP9-9 ANKAR TSPAN33 TENT4B FRRS1 FLNB SLCO1B7 CBX5 CSPP1 DSPP PIK3C2A CNOT10 IL34 ZNF568 ARPC1A VAV3 SEC14L5 TRIM63 GRIN3B
TLCD5 DHTKD1 ZNF791 EIF4E2 PPARG CENPT PSD3 TRIB2 MFSD8 DDX11 DAB2IP OR8A1 TBX19 CDH12 PCDHGA11 EPHA4 FAM221B PIGN ATG16L2 SUPT6H SLC8A1 TRPT1 DYNC2LI1 NOSIP NRROS
PTAFR KCNK6 ELK3 COPS7B ELMO1 CENPH SEC14L1 MAP4K5 IGF2R ELAVL3 OR9Q1 EVPL SYNPR ANKRD33 SEMA4D DMBT1 EDIL3 SLC24A4 PTPRG AKAP6 CDK12 ANO1 VSIG10 MINK1 LRRC37A3
UTP14A TOR2A NSMCE1 CPT1A RECK AHCYL1 OPN5 MTTP PRR14 CTBP2 OFD1 GABARAPL1 CIT CLPB NTSR1 RELT ERC1 CRB2 ELAPOR2 OR14C36 OR10A4 CLASP1 GH2 MRPS11 INPP4A
MYOCD OSM NPFFR2 INTS5 RC3H2 MROH2B TAS1R1 ELFN2 GTF3C2 EHBP1 NRXN1 HIVEP3 NEK8 MRTFB ERBB3 ACOT7 EFCAB14 AAAS SPINK6 ST18 SYP PGLYRP4 CBLC ATP8B4 TGFBI
AGL MCAM TAAR2 TATDN2 CDH13 PTGFRN TSPAN10 CACNG7 DHX34 SEC16A FAHD2A CNTROB PANX3 TDRD5 VWA5B2 CHRNB2 TACC1 RPL23 SLAMF1 TBC1D14 CD1C KIT RSPH4A SLC34A1 MAGEB10
SIGLEC7 STIM1 SLC35B3 ZNF234 GMFB ZBTB4 PLCL1 FGFRL1 PITPNM3 VGLL4 TMEM70 SIRT5 AIMP2 SATB2 EBF4 LRP6 FER1L6 MRPS9 SMC2 MYH1 AKAP13 SLITRK3 VIPAS39 PIGC ADAMTSL3
NAIP ZHX2 RFC1 PLAGL2 GAB1 TP63 EIF1B COL24A1 FCGR3B TCFL5 VPS50 PNPT1 NSMAF ZNF44 CORO1A DPY19L2 CCT4 PASD1 MPHOSPH8 ABCA2 KIF27 PRKAG2 SEPTIN7 RASL10B ZNF561
IL18BP CREM MATN4 ZC2HC1B MPHOSPH10 PPP1R9A OSMR PTMS INPP5E H1-8 LANCL3 MAP3K1 SLC25A47 NRIP3 NBN ATP8B2 KRT40 USP16 ZFP82 STARD9 SART1 SLC6A6 GCHFR MAOB TUBB4B
CLTCL1 ZFP91 LOXHD1 EYA1 CLIP2 RFWD3 ATP13A1 ZNF691 LRRC8A CNTN2 E4F1 GRM8 KIF11 LHX6 AGGF1 RIOK2 IL12RB1 HIVEP2 ZFP41 PTPN12 KAT7 DDX50 DRC9 HMGCR HIVEP1
MTX3 SLC10A5 CABIN1 SERPINB3 MIIP NCAM1 EPB42 PACS1 PGLYRP2 SNAP47 DGKB NKD1 HTRA4 WRN CRYBG3 CPNE1 ZNF71 CDKL5 RBBP8 ADAR ANXA1 KDM1B CD55 ZNF506 HMGCS1
CEACAM3 PHTF2 WDR38 ZNF18 RTN3 OR2M4 TRIP11 FBXO36 OR4N2 ASB17 HSD3B2 PTPRH ANO9 KLK14 MYORG ABCC10 POMT1 CAPZA2 HLA-E NCAPH FBXO10 SMPD2 CCDC14 EFEMP2 GPR39
MIB2 GRXCR1 GALNT11 CACNA1E WDR5B CTNND2 TLE2 SLC5A1 CYP4F3 MYH6 CAST RRP15 SACS PDE4A FRG1 MATN2 INKA2 RBP3 KAT2B ILF3 BEST2 PLD1 RAB3GAP2 LY9 RFT1
SLC5A8 WNT2 CYRIA POLG AADACL2 PHF14 SCRIB PSG6 ZYG11B ROR1 CP NTNG2 TNFAIP3 PAXIP1 SNRNP200 GYS2 MYO15A SUPT20H FADD FCGR1A DOCK7 G6PC1 MCM7 NLRC4 ANKRD44
CCDC71 TUBE1 DNAJB13 IRS1 NGDN VAV1 PPM1B RBFOX1 PC KIF17 KCNQ2 ZNF233 SPDYE1 ALKBH3 COL16A1 FAM149B1 SLC13A4 IRAK1BP1 EIF3H RGPD3 SLCO6A1 AXIN2 ACACB DBN1 MYL3
DERL2 PIEZO2 KIAA1755 PHOX2B PLXNB3 CPS1 TUT7 DNM2 SLC18A3 LATS2 ALX1 RECQL4 AQP10 SLC13A5 AQP4 DOP1A TLR4 SGK2 MAPK8IP3 TLR5 CPQ SCG5 MMP19 ANAPC2 EHD1
ARL16 ACADSB KDM1A PRAMEF12 JAKMIP2 PDZRN3 MUM1 YME1L1 CAMK4 ZC3H12D LYST GALNT13 ZBTB3 ANKRD36 LBP SWT1 LCE1F CNOT9 RBMXL2 GALR1 KCNJ10 WDR31 VSIG4 MC3R F2RL1
ALDH18A1 CMTM6 HABP2 SIGLEC8 GNB5 DAB2 ZNF844 STAG1 VPS25 NMUR1 SEMA5B SV2A ALG9 ACSM2A ALG3 RIMBP2 SREBF2 PPM1E ITPR2 GARNL3 DOCK1 KRT2 MRM2 TINF2 SLC3A2
ZNF682 OPRK1 ETV7 NDST4 TNFRSF13B RBM12B TDRD10 SEC31A SLC12A6 LRRC30 ANKRA2 SEC23A RCC1L GLIS1 PRRC2C ESRRB COLEC12 SELENOW EIF4G3 ALKBH2 PAMR1 REEP6 INSYN2A PRKG2 CDK5
MEAF6 GTF2H1 GEMIN5 MCTP2 POLE ASCC2 ZSWIM5 EOGT HDGF STAT3 CAMTA1 NUP98 ING4 HIF1A CDH19 N4BP1 KCTD9P2 HECTD2 SCGB1C1 ERC2 NOP56 ZNF451 POU3F2 PAPOLA CASP8AP2
ACMSD FAT3 SEMA3C TSPEAR NUDT10 HIPK3 IK PEAK1 MUC19 CPTP SPAG9 OR51E2 FAM90A1 COL21A1 DPYSL2 HECW2 PLBD1 KLHL12 SLC4A8 GUCA1A HDAC11 KCNH8 NUP188 CHST8 FGL1
MCEE ZFHX3 PDE2A OSBPL6 CD1A INVS DCLRE1C BIRC6 ST6GALNAC3 H1-6 CDK19 PCDHGA7 LYPD3 ATP9B XRN2 ACTR6 BCOR ARL11 MOCS1 OR5B21 SLC3A1 SCMH1 TEKT2 AEBP1 ADIPOQ
DDX10 CNDP1 PAPOLB MAPK3 KCNG4 MVP RORA CHD9 RNASEL ZNF229 TNKS2 ZNF502 PTPRC PDZD2 PRKAA2 OR9Q2 PLAUR MYLK KRT82 H3-4 ABCF1 PSD4 HNRNPH2 CCDC91 ZNF16
BPIFA1 SLC17A9 MYH8 GLI2 PAIP2 OR13D1 ECE2 KCNB1 BAG1 SEMA5A ABCA3 ZSCAN29 RAP1A ACKR5 UNC93A ZFR FBXL14 CORO2A GLIPR2 CREB3 RBBP6 DEGS1 SPTBN1 KIF2B ZNF527
RIBC2 SALL4 ATRX DENND2C PMFBP1 ITGB8 CCAR2 ZNF641 PLEKHH2 WDR27 TMEM132A KCNQ5 MUC2 RPS19 KNTC1 FRMD8 DCDC1 THAP9 KATNA1 OPRL1 FIGN RBM11 FBF1 LIG3 WAC
YIPF4 AKAP1 NR1D1 CDCA2 CTNNA2 ERAP2 ADAMTS10 RSPH6A COL10A1 RPH3AL SYF2 SLC12A5 ZNF408 LNPK CWF19L2 PLXNA2 HOPX PIGY LETM1 EPHA2 INTS7 UBA6 OR5H1 DPPA5 ZNF433
NLRP10 GRK1 KYNU RPTN ESRP1 SLC35A4 TRPM6 NF1 OR1M1 TTC4 ZNF410 NOL6 CEACAM1 SIGLEC16 ASPN SPMAP2 PSMD8 COG7 TOMM40 GRID1 RPS6KC1 DVL3 DCPS ELMO3 MBTPS2
BCAN CRTC1 TBC1D15 PAN3 ADCY2 TBXAS1 NCF2 POU6F2 PDZD7 ZNF777 SMTNL2 TRPC4 NFATC3 SLC16A6 TDO2 ARK2C TRIM16 HHIP DNAH17 FMNL3 RAB2B LZIC ANKRD13B COL6A1 FAM120B
CYP1B1 CCL17 SEMA4A SAG BCKDHB GPC5 NEK1 CREBBP KLC3 KRTAP4-16 ATXN7 TGM7 TSG101 TOGARAM2 UTP25 PCDH11Y ARMCX4 RARB TOX3 ATP2A3 BNC1 TMEM168 HNRNPF OSGEP CAPN14
ULBP1 TUBA3E DRC1 USP19 ACAD10 STK32C SPACA7 ACKR3 RTL1 SLA RHOBTB3 YTHDC2 NOCT NCKAP5 ZNF324B TLN2 LRRC23 ARHGEF11 MSH2 ACLY VPS4A SDCBP2 DCHS1 SCAP ZDHHC11
MICAL2 LUM DNAH14 PITPNA FOCAD LYZL4 TRIO BAG4 PROS1 RANBP2 MRPL24 XKR3 PRDM15 DPEP2 RNF139 RHEB RNF2 ANGPT1 CD33 LRRTM3 DHX30 SLC4A1AP PFKFB2 ERCC5 PXDN
APBB1IP RPS6KA4 OTOG IFRD2 FAM163B PCDHA7 RBM5 POLR1G UBR3 EPHA5 TCTN2 TMCO6 ZIC2 PLCB4 KRT71 SP100 BACH1 TDRD12 PARP8 HNRNPA2B1 ALMS1 CALHM5 WDR81 HHLA2 LRRN3
SERPINA3 EML3 DAB1 LARS1 MAP3K6 ZNF441 SGK3 TACC3 RNF13 ADGRF2P NLRP3 MFSD1 PGAP2 COL12A1 TMEM39A FUCA2 COL4A6 RAVER2 SNAP91 CAMK2B BEND5 TMC6 CHERP DCAF4L1 MAP9
USP13 TG MEGF11 PABPC1 SLC4A5 NOL7 PSMD14 TLL2 ABCB4 CEP70 ZNF724 EPS15 ELOVL7 ASAP1 SPTBN5 PKN1 MYRIP MDH1B PCGF6 ZNF556 ACOT12 MCM2 GALNT1 TRIM23 PSG3
DEPDC1 IRF6 ACO1 TRA2B ANXA4 CDH6 SQOR CYFIP1 ABCA10 SH3YL1 FLNC PARP3 HSPA2 RUNX3 CALCOCO2 RFX1 SEZ6L GJD2 SACK1F NGEF CTSG GSDMB OR5T2 POLL HSPBAP1
GRIA1 ICE1 CC2D2A TRIM38 HOXA11 DIXDC1 VASH1 DHX29 SNAPC4 SULT1C4 RAB11FIP5 PTPN1 SPRED1 CSMD1 SH3RF1 LIMCH1 GAS2L2 UNC5D SEL1L2 ARAP3 NEK3 PKNOX1 ZNF679 SHANK2 HEXD
ZNF440 LMTK2 WWC2 TP53 NDST2 ANKRD11 COL6A2 PTPRO TMEM115 APOBR CELSR1 NEU3 LY6G6D TLE3 PATJ CEL PHC1 POTEA RPGRIP1L L3MBTL3 CNBD1 FRMD4B PKIB SP140 ENPP5
SLC25A10 FCN3 CLEC16A NKX6-2 ZBTB8B HIP1R TFDP1 CLINT1 MAP4 CHCHD4 SLC9A3 AMPD3 SFRP4 ADGRL4 MTO1 PDPR OAS3 YTHDC1 IL17D SLC22A23 A1BG RAB1B CPSF1 DLD PLEKHA5
OR2M5 STON1-GTF2A1L UBASH3B DMAC2 SF3B3 KMT2E SENP3 ZNHIT6 FZD10 ZNF652 DCTN4 ALDH5A1 PDSS1 TBC1D5 FTO HELZ2 ZSCAN5DP NOS1AP SPECC1 TARBP2 OR5L2 TBC1D21 KIF21B CNTN1 XDH
AHR HOMER1 POU5F2 RAD23A GJA1 CLK4 NCK2 FAM13C DNAJA1 ITGAD HRH1 DSCAM ASB3 RRP12 SNX29 PAH PHF20 TSSK3 YEATS2 LZTS3 STING1 MLST8 AVL9 UACA SPATA13
GPR78 ITPR3 IL22RA2 LIMK2 RNASE1 NEB SMG6 UGGT1 ZW10 VWA3A CYP26A1 RIF1 PCDH15 MON1B RAET1E PCDHGB4 TAF1A PDE4D ADAM23 SLC25A37 VWA2 SP1 SERPINF1 SLC24A5 ANKRD24
CCDC15 GIMAP2 ZCCHC12 TBC1D31 PHKB PCDHB11 DPM2 TTC28 REEP3 CFAP100 RASSF6 ZMYND8 MYMK EFR3A RFX2 DOCK10 SPTAN1 SNX8 ABCA1 PIGT VSTM5 CORIN ZFAND2A PKD1L1 PTP4A3
FGFR2 DOP1B EID3 OR2D3 DUSP22 FAM47B ANKRD50 EXPH5 STK31 FOXN1 TAS2R13 HS6ST1 ENTPD4 GPC1 IL31RA CHST5 VIRMA UCP3 AKAP5 FKBPL IHO1 BCS1L WDR45 LDHC GMEB2
CACNA1H ACSL4 NBPF10 MAP2K4 ACTN2 ASPHD2 LAMB2 UPB1 ZBTB25 CYP2C9 SZT2 PTPRT COA7 ZNF770 SLC36A2 OR51J1 SCARA3 SH2D3C HPS1 OR52K2 SLC4A7 ATF4 PSMD11 IGSF9B SEL1L
DLL4 ALK FNIP1 EVA1A POLRMT DHX58 NCOA5 APOA5 OS9 UBE2V2 PIGW COL8A2 KCNU1 CSK LNPEP NOTCH2 ALDH16A1 NDNF CPN1 AASDHPPT STAG3L4 LIMD1 WDR6 CD44 KATNIP
PKHD1L1 CCT8 MFAP3L ANKRD26 HDHD5 RYR1 MEGF10 ZSCAN18 DRD3 SMPDL3A HRH3 TGM2 MARF1 BICD2 ZSCAN32 TEX11 DOCK9 PPFIA3 IFT140 NINL FGD2 SKAP2 DCLRE1B PCSK1 SPATA21
ARHGEF2 ZNF335 NT5C1A IL12A DRC7 FAM24B WDR87 WBP4 UTRN MEIS3 LMO7 ZPR1 KRT34 EPSTI1 CREBZF PTK2B SSTR3 TMCO1 TRERF1 AHNAK VPS13B SMC5 SMARCD3 INTS2 ZNF697
OR10G9 SMG1 WDFY2 HSPH1 EGF FHOD3 BICDL1 USP7 PMEL MINAR1 PDS5B HMGB1P1 IFNA4 MON2 CHAMP1 RANBP6 DMRT3 PTPRN2 ONECUT1 ADA PCDHAC1 POTEJ KDM4B AAMP RETREG1
CHI3L2 COX10 CCDC87 SHQ1 SEC61A2 SRSF11 GRIN2B FIBCD1 MTIF2 ESYT1 KRTAP16-1 DIDO1 PRR12 FAM120A MAP2K3 ZBTB11 GHDC MED27 CTSA MRPL45 FAT4 THUMPD3 USP26 DDX41 APPL1
CCL1 PI15 TYRO3 KRT4 CRYBB3 ADAM19 MYO1F TMPRSS11E CDKN3 SLC7A9 BPTF SEC31B F5 SLMAP STX11 NDUFV3 NACA ZNF823 CHAT CAMTA2 ASAH2B ATP13A2 IRAK2 GLB1L RTL9
S1PR1 PHACTR1 ITLN1 GNAI3 ATP6V1B1 IL33R TBCK PXDNL FOXF1 PLIN2 AP1B1 CASP14 NLGN4Y DLG2 MSRA NOX4 ZNF365 SYPL2 LRRIQ3 HIPK1 ZNF492 SLC25A33 PHKG2 SOST MUC3B
MTCH1 A2M PSEN2 CPT1B SLC6A13 SEZ6 INSR RASA1 OMG ADAMTS12 TCHH BRD8 TAAR5 MYO10 NKTR ANKMY1 EXOC6B SIGLEC1 TULP3 KDM4E MUL1 IL5RA ZNF880 IFT80 ZPLD1
TBC1D13 ERCC2 AKNAD1 OR5B17 SPATA22 HCN2 ADAMTS2 BMAL2 OLFM3 TTC12 CD164L2 CLCNKA ESYT2 NXF5 PIWIL3 ZNF432 STOX1 MYO6 PCED1B PRSS55 ETNPPL ADAMTS19 MACF1 SYNE2 CT47B1
TMEM94 SARS1 LINGO1 BMP2KL DUSP26 XPO1 DYNC1I1 SPOCK3 SLC24A3 ANKK1 PIMREG WDR62 GRID2IP TASP1 GIGYF2 GOLGA8A WIPF2 CEBPZ MICAL3 SELP SEMA3A AK5 QRSL1 STAB2 DEXI
RMDN3 MRTFA BLTP3B ASB4 SAV1 CCDC141 ZNF106 VAX2 MCOLN2 NLRP9 CDCA7L ADAMTS16 OR2T11 ASIC2 EHD3 RELL2 ACSS3 CRYZ PCDH11X PDHA2 CUL2 INSIG1 NEIL3 VPS18 ATG5
SCD5 ARRB2 LBR ZNF622 GPR180 MGAT4A RANBP9 CLGN PHLPP2 LEPR PRDM9 KRTDAP BBS4 LTB4R2 PCDHB4 VRTN THOC1 ADARB1 POTEE SLIT2 SLITRK6 CD80 CAPN2 KYAT3 GABPB1
PHF23 CRYGD BRINP3 OR6B1 GSG1 H19 MRPL39 LARGE1 PCGF2 OR8D4 STXBP5L RHBDL1 IMPACT SQLE SPAG17 ATN1 OR5K4 SERPINH1 ZNF721 NCBP1 TRIM6-TRIM34 INTS9 INTU CAVIN2 URB2
STAG3 MUC5B POMP ECT2 MELTF NPEPPS COL28A1 UGCG NCOA4 CCDC148 CYP4F11 ZPBP VSTM1 ZDHHC4 KLF9 ACTL7A SLF1 OSBPL3 CSN1S1 GCLC CAV1 CATSPERG SOAT1 FOXQ1 SIGLEC5
IFIT5 EML5 TPMT COPS8 DDX20 GALNT3 NRG2 LILRB4 PAIP1 NXPE3 FRG2 NUB1 ME3 F2RL2 CSNK1A1L MKLN1 ABCB1 RBM6 NNT RUVBL2 TMF1 SAMD9 AKAP8L ZNF570 CEP85
MUCL3 ZC3H7A FCRL2 ATP11C MED20 AQR TADA1 OR10V1 YIPF3 PSAPL1 CCDC150 PACSIN2 BRD9 SYNPO HSPA4L NDUFB4 SLC38A4 H2BC10 HNRNPD NRG3 TTC17 PIK3R3 DLG5 GDI2 OC90
DIS3 GLG1 PLEKHS1 ZNFX1 ITPK1 KRTAP4-3 NPY2R OR52W1 OR5AR1 FBLN1 ACSBG1 MICAL1 ICE2 SUGP2 PDIA5 AMBRA1 WIZ USF3 ZNF487 ARHGEF5 GAR1 LRRC52 COMP CETN2 ALAS1
CDHR2 INTS1 CDCA4 ACADVL MAK TAF10 MAGI2 ROBO1 G2E3 RYR2 OR2L13 TBC1D4 HM13 SLC17A8 FUBP3 U2AF2 ANKRD17 DNAJB2 PARG ORC4 SEMA6A MIER3 SLC26A3 EFNA3 PDX1
MMRN2 HELB NAA40 FGF17 KIAA1217 PFKFB3 ASB6 NEU1 INTS10 FKBP7 FBN3 PPM1A CDIPT CAMSAP1 ZC3H13 TNNI1 TEX14 RDM1 ZNF100 PPP1R26 BTN3A1 ESPN AXIN1 TOX4 PIK3CA
SIMC1 FAT1 PLEKHA6 MAN2A1 RPL10A HAUS8 ARHGAP44 SLC25A15 ITK KAT2A THEMIS TRIM17 EDEM2 FLG2 PTCD3 IL1R2 IGHMBP2 TNRC6C PLXNB1 SLC25A3 MRPL43 IFT54 ALOX15 DMBX1 PPFIA2
LRCH4 PTPN21 FCHO2 PJA1 IP6K2 RBM15B VDAC1 FKTN LPAR4 CMAS CTC1 ARHGAP26 CYP3A43 PIWIL2 ZNF749 SLC9C1 PPP3R1 ANKRD35 SHISA2 ARL4D CFTR THBS3 FYRD1 PLEKHG1 DSC3
THBS4 CDH3 MYH14 TAS2R39 WDR88 PUM2 PCDH17 ACE2 GRM4 SYNE3 MOV10 USP6 GCKR CNR1 TNS3 ARHGEF40 ATP2C1 BAIAP2 ZMYND11 KRT8P11 DNAJC13 SLC22A14 RAPGEF5 GRIN2A NEK10
CFAP58 OR52B6 PCSK2 TANC1 BAG6 CD177 PAQR5 RAG1 PTGS1 TGFBR2 NDRG3 ALLC CSGALNACT2 NDUFAF1 TRAF3IP2 ABCC3 COL2A1 CCDC62 CNTN6 PALM ZNF730 SPTB ZPBP2 OR10G4 KCNJ12
PTBP1 ZNF669 DAZAP1 GFM1 MYO7A USP8 PTBP3 CHST15 TRAT1 OR2Z1 SLC6A17 NOD2 ZNF429 U2SURP GLI1 FBXO38 FSD2 VIPR1 TANGO6 LYZL1 UBE2U SERPINB6 COL6A3 EPHA1 CRAMP1
FAM162B KCND3 CPEB2 INPP5J ADAM22 USP11 DDX28 TJAP1

Gene set: HCT-15
